Organism: Homo sapiens
Source: Harmonizome dataset COSMIC Cell Line Gene Mutation Profiles
Set type: cell line
Association: gene-cell line associations by mutation of gene in cell line
Measurement: gene mutation by data aggregation

Genes (716):
AACS, ABCA8, ABCA9, ABCB1, ABCB8, ABCG4, ABHD17B, ACADL, ACAP1, ACBD4, ACOT12, ACOX3, ACSF2, ACTL7A, ADAMTS16, ADAMTS20, ADAMTSL1, ADAP2, ADAT1, ADGRF2P, ADGRF5, ADGRG4, ADGRV1, ADNP2, ADRA1B,
AFDN, AGL, AGO4, AHNAK2, AK5, AK9, AKAP6, ALDH8A1, ALG14, ALX1, AMN, AMPH, ANK2, ANK3, ANKAR, ANKRD13B, ANO3, ANXA1, ANXA9, AP3D1, ARFGEF3, ARHGAP11A, ARHGAP11B, ARHGAP17, ARHGAP20,
ARHGEF17, ARL4A, ARL6, ASCC3, ASPM, ASTN1, ATF7IP, ATP10D, ATP8A2, ATXN1, ATXN7, ATXN7L2, AVL9, BAHCC1, BCAS3, BCKDK, BCL9L, BLZF1, BNIP2, BOD1L1, BRCA2, BSN, BTAF1, BTBD17, C2CD3,
C5, C6, CACNA1E, CACNA2D3, CACNB3, CAND1, CAPN15, CARD14, CASKIN2, CASP8AP2, CASTOR1, CCDC180, CCDC3, CCDC50, CCN6, CCR5, CCRL2, CD38, CD80, CDC14A, CDH12, CDHR2, CDKN2C, CDR1, CEP128,
CEP19, CEP250, CERKL, CES5A, CETN3, CHD1, CHIT1, CHMP5, CHRNA3, CHRNB4, CHRND, CHST1, CHST10, CKAP5, CLDN15, CLEC1B, CLEC4F, CLGN, CLK1, CLN6, CMAS, CMYA5, CNPY4, CNTN1, CNTNAP2,
COL12A1, COL6A1, COL7A1, CPAMD8, CPN1, CPT1A, CRACD, CRLF3, CSF2RB, CSGALNACT2, CSMD1, CTAG2, CTBP2, CTNNA2, CUBN, CYB5R3, CYBB, CYP2A7P1, CYP2J2, DAAM2, DBH, DCAF12, DCDC2, DDAH1, DDI2,
DDIT4, DDR2, DDX17, DEF8, DGKA, DGKQ, DIAPH1, DLGAP2, DMXL2, DNAH10, DNAH12, DNAH7, DNAI2, DNAI7, DNAJC2, DNM2, DNMT1, DOCK11, DOCK6, DOCK8, DPP6, DPYD, DRC3, DSC1, DSEL,
DYRK2, DYRK4, DYTN, DZIP1L, EBF2, EFL1, ELFN1, ELOVL7, EPHA2, EPHA3, EPHB1, EPHB6, EPS8L2, ERBB4, ERCC6L, ERGIC1, ERICH1, ESCO1, ESYT1, F11, F8, FAM110B, FAM151A, FAM170A, FAM171B,
FARS2, FASTK, FAT1, FBXO7, FCGBP, FCGR2B, FGF13, FGFBP1, FGL2, FLG, FLNB, FMN1, FMN2, FNDC4, FOCAD, FOXD4L3, FOXJ2, FOXP2, FPR1, FRAS1, FRMD6, FSCB, FUT1, FZD8, GABRG2,
GAD2, GALNT14, GAN, GCN1, GCNT1, GLB1L3, GLOD4, GLRA3, GMDS, GOT2, GPATCH2L, GPR153, GRIA1, GRIA4, GRID2, GRIN2B, GRSF1, GSTM4, GTF3C3, GTSE1, H1-6, HAGHL, HAS2, HCAR1, HCN2,
HDAC4, HEATR1, HEATR6, HEPH, HGF, HMCN1, HMGA1, HMOX1, HOXB5, HPS3, HRNR, HSD17B2, HSP90AB1, HSPA1L, HSPG2, HYDIN, ICAM5, IDH2, IFI44, IFT122, IFT54, IGDCC3, IGDCC4, IGF2R, IL16,
INPP5E, INSYN2B, IRAG2, IRF2, ISM1, ITCH, ITGA11, ITGB3, ITPR2, JAKMIP3, KANSL1, KARS1, KAT6A, KBTBD2, KCNB2, KCNJ1, KCNJ6, KCNMA1, KCNV2, KDELR2, KDM1B, KDM5A, KDR, KHDC1, KIAA1671,
KIF24, KIF6, KIR2DL4, KIR3DX1, KLF1, KLHL29, KLHL5, KMT2A, KMT2C, KPNA2, KRT6B, KRTAP1-1, KRTAP10-11, KRTAP4-6, KRTAP5-10, KSR2, LAMA2, LAMA5, LGMN, LILRA1, LILRB3, LINGO1, LONP1, LPAR4, LRFN2,
LRFN3, LRIG3, LRP1B, LRP2, LRP5L, LRP6, LRRC23, LRRC43, LRRC63, LRRIQ3, LRRN3, LTA, LTBP1, LY75, LZTS2, MAGEB6, MAML1, MAN2B2, MAOA, MARVELD3, MATR3, MBNL2, MBOAT2, MCAT, MCTP1,
MCUB, MDGA2, MED8, MEP1A, MFSD12, MGAM, MIPOL1, MMP20, MMP8, MPP2, MPP4, MROH2A, MRPL37, MRPL39, MST1, MT1H, MT1M, MTMR1, MTMR7, MUC21, MUC4, MUCL3, MXRA5, MYH1, MYH13,
MYH15, MYH2, MYO1E, MYO5C, MYO9A, MYRIP, N4BP2, NAALADL2, NBPF10, NBPF6, NDC1, NDST1, NDUFB8, NEK2, NELFCD, NFE2L3, NFKB1, NFKBIZ, NINL, NKAP, NLN, NME7, NOLC1, NPAS3, NRG2,
NRP2, NTMT2, NTN4, NTRK3, NUP133, NXF5, NXPH1, OR10G4, OR10H5, OR1Q1, OR4A16, OR4B1, OR51A4, OR51D1, OR51L1, OR52H1, OR5AC2, OR5B17, OR5F1, OR7A2P, OSBPL6, P2RX1, P2RX3, PABPC1, PABPC5,
PADI4, PAH, PAPPA2, PARD3B, PARVG, PAX9, PCDH15, PCDH17, PCDHA10, PCDHB10, PCDHB7, PCDHGA6, PCDHGB7, PCLO, PDE3B, PDE4C, PDE4DIP, PEG3, PEX1, PIF1, PIGG, PIGR, PIP4K2A, PLCD1, PLEC,
PLEKHA1, PLPPR1, PLTP, PLXNA3, PNPLA1, POLH, POLN, POM121L2, POM121L3P, POPDC2, PPARGC1A, PPP1R15A, PPP1R3A, PPP2R1A, PPP2R1B, PPP4R1, PRDM15, PRDM2, PRL, PRR12, PRRC1, PRTG, PRUNE2, PSG3, PSMC2,
PSMC3, PTCHD4, PTPN23, PTPRA, PTPRB, PTPRN2, PTPRO, PTPRQ, PTPRZ1, PXDN, PYGO2, RABEP1, RABEP2, RAD51C, RAD51D, RAI14, RALGAPA2, RAMP1, RAPGEF3, RARS1, RASGRP3, RASSF5, RAVER1, RBBP6, RBKS,
RBM22, RBM6, RC3H2, RCOR3, RDH11, RELCH, RELN, REPS1, RGL3, RGPD8, RGS2, RGS3, RHOA, RIMBP2, RIMS1, RIMS2, RIPOR1, RIT1, RNF121, RNF187, RNF25, RORA, ROS1, RP1, RP1L1,
RPGRIP1L, RRP12, RTEL1, RYR2, S1PR1, SACS, SAMD9, SAXO6, SBF2, SCAND3, SCARB1, SCG2, SCN10A, SCN4A, SCN8A, SCUBE3, SDAD1, SEC14L3, SEC16A, SEC23IP, SELE, SELP, SEMA4C, SEMA4D, SEMA7A,
SERPINB11, SESN3, SETX, SEZ6L2, SGK1, SGPP1, SHTN1, SIRAL1, SLC12A3, SLC13A2, SLC13A4, SLC17A2, SLC18A3, SLC22A20P, SLC25A25, SLC26A9, SLC27A2, SLC27A5, SLC2A10, SLC2A6, SLC38A11, SLC38A12, SLC38A2, SLC39A3, SLC4A1AP,
SLC4A4, SLC7A13, SLC9A3, SLITRK6, SMOC1, SMR3A, SNRK, SNX14, SOX30, SP110, SPATA20, SPATS2L, SPEF2, SPIDR, SPRR1A, SPTBN4, SRRM1, ST6GAL2, STEAP3, STIP1, STK11IP, STT3B, SULT1B1, SULT1C2, SUMO3,
SUSD5, SYCE1L, SYMPK, SYNPR, SYPL2, SYT3, SYT8, SYTL5, TAF8, TARS3, TAS1R3, TBC1D4, TBC1D8, TBCCD1, TBX18, TCHHL1, TDRD9, TEK, TENT5D, TET3, TEX15, THSD7A, TIMELESS, TIPIN, TIRAP,
TLN1, TLR3, TLR4, TM9SF3, TMEM131L, TMEM220, TMEM242, TMEM59, TMEM62, TMEM63B, TMEM88, TMPRSS15, TNS1, TOPORS, TOX3, TP53BP1, TP63, TPP2, TRAP1, TREX1, TRIM17, TRIM33, TRMT2A, TRRAP, TTC3,
TTLL13, TTLL2, TTN, TTYH1, TUBA3D, TUSC3, TUT1, TXNDC16, UBE3A, UBE3B, UBR1, UGT2A1, UGT2B28, UGT2B7, UNC13A, UNC13D, UNC5D, UNC79, UPP2, USF3, USP37, UTP20, UTRN, VIM, VPS13C,
WDR54, WDR72, WDR77, WDR87, WLS, WNK1, WNK2, WNT3A, WRN, WSB2, XIRP2, XPC, ZDHHC7, ZFC3H1, ZFHX4, ZFTRAF1, ZIM2, ZNF112, ZNF34, ZNF341, ZNF365, ZNF420, ZNF432, ZNF439, ZNF442,
ZNF479, ZNF500, ZNF516, ZNF518B, ZNF560, ZNF594, ZNF600, ZNF606, ZNF609, ZNF729, ZNF805, ZNF814, ZNF837, ZNF841, ZNF850, ZP4

Gene list: JAR
